Organism: Homo sapiens
Source: DisGeNET, all sources
Class: Sign or Symptom

Score 0.1 to 0.3 (2):
SMN1, SMN2

Score below 0.1, mostly text-mined (9):
CHKB, DMD, GCH1, MYH7, NEFH, DYSF, MYOT, MAD2L1BP, KIF1B

Disease: Proximal weakness
UMLS: C0750403
